GO0050863 regulation of t cell activation
Homo sapiens, miEAA, miRWalk GO mature

microRNAs (5):
hsa-miR-103a-3p, hsa-miR-125a-5p, hsa-miR-16-5p, hsa-miR-21-5p, hsa-miR-98-5p
